microRNA: mmu-miR-30a-5p (part 1 of 2)
Species: Mus musculus
Database: DIANA-TarBase v9

Targets supported by HITS-CLIP (5069):
0610030E20Rik 1110002E22Rik 1110004F10Rik 1110059E24Rik 1110059G10Rik 1700010I14Rik 1700025G04Rik 1700066M21Rik 1700123O20Rik 2310011J03Rik 2310057M21Rik 2310061I04Rik 2510039O18Rik 2900026A02Rik 3110040N11Rik 4833420G17Rik 4921524J17Rik 5031439G07Rik 6030458C11Rik 9130401M01Rik 9530068E07Rik A130010J15Rik A1cf Aacs Aagab
Aak1 Aasdhppt Aatf Abat Abca1 Abca3 Abca6 Abcb11 Abcb7 Abcc1 Abcc2 Abcc3 Abcc4 Abcc5 Abcc9 Abce1 Abcf2 Abcg1 Abhd12 Abhd13 Abhd16a Abhd17b Abhd17c Abhd18 Abhd4
Abhd5 Abhd8 Abi1 Abi2 Abl1 Abl2 Ablim1 Abr Abra Abraxas1 Abraxas2 Abtb2 Acaca Acacb Acad11 Acad9 Acads Acadsb Acadvl Acap1 Acap2 Acap3 Acat1 Acbd3 Acbd5
Acer2 Acer3 Ackr3 Acly Aco2 Acot9 Acp2 Acp6 Acsl1 Acsl3 Acsl4 Acsm1 Acsm5 Acta2 Actb Actl6a Actn1 Actn2 Actr10 Actr1a Actr2 Actr3 Actr6 Acvr1 Acvr1b
Acvr2b Adam10 Adam19 Adam1a Adam22 Adam9 Adamts6 Adap2 Adar Adarb1 Adcy1 Adcy3 Adcy6 Adcy7 Add1 Add3 Adgra2 Adgra3 Adgre5 Adgrf5 Adgrg1 Adgrl2 Adgrl4 Adipor2 Adissp
Adk Adm Adnp Ado Adrb2 Adss2 Aebp2 Afdn Aff3 Aff4 Afg2a Afg3l1 Afg3l2 Afm Aftph Agap1 Agfg1 Aggf1 Agk Agl Ago1 Ago2 Ago3 Agpat1 Agpat3
Agpat5 Agps Agtpbp1 Ahctf1 Ahcyl1 Ahdc1 Ahi1 Ahnak Ahr Ahsa1 Ahsa2 AI467606 AI837181 Aifm1 Aimp1 Aip Ak2 Ak4 Akap1 Akap10 Akap11 Akap13 Akap6 Akap7 Akap9
Akirin1 Akirin2 Akna Akr1d1 Akt3 Alb Alcam Aldh1a1 Aldh1a7 Aldh1l1 Aldh4a1 Aldh5a1 Aldh7a1 Aldoa Aldob Alg10 Alg11 Alg12 Alg13 Alg2 Alkbh1 Alkbh5 Alkbh8 Alox5ap Alpk3
Alpl Als2 Ambra1 Amdhd1 Amer1 Amfr Ammecr1 Amotl2 Ampd2 Ampd3 Amt Anapc1 Anapc2 Anapc4 Anapc5 Anapc7 Angptl2 Ank Ank2 Ank3 Ankfy1 Ankhd1 Ankib1 Ankle2 Ankra2
Ankrd11 Ankrd12 Ankrd13c Ankrd17 Ankrd28 Ankrd34a Ankrd40 Ankrd44 Ankrd46 Ankrd50 Ankrd52 Anks1 Anks4b Anln Ano6 Ano8 Anpep Antxr2 Anxa1 Anxa4 Anxa5 Aox3 Ap1b1 Ap1g1 Ap1s2
Ap2a1 Ap2b1 Ap2s1 Ap3b1 Ap3d1 Ap3s1 Ap4b1 Ap4e1 Ap5m1 Apaf1 Apba1 Apbb2 Apbb3 Apc Apex2 Api5 Aplp2 Apob Apobec2 Apobec3 Apoc4 Apoh Apoo App Appbp2
Appl1 Appl2 Aqp4 Aqr Araf Arap1 Arap2 Arcn1 Arel1 Arf1 Arf2 Arf3 Arf4 Arf5 Arf6 Arfgef1 Arfgef2 Arfgef3 Arhgap12 Arhgap15 Arhgap19 Arhgap26 Arhgap29 Arhgap32 Arhgap35
Arhgap42 Arhgap5 Arhgdia Arhgef10 Arhgef12 Arhgef2 Arhgef3 Arhgef39 Arhgef6 Arid1a Arid1b Arid2 Arid3b Arid4a Arid4b Arid5a Arid5b Arih1 Arl13b Arl14ep Arl15 Arl2 Arl4a Arl4c Arl5a
Arl5b Arl6ip1 Arl6ip5 Arl6ip6 Arl8a Arl8b Arln Armc8 Armcx5 Armh3 Arnt Arpc1a Arpc2 Arpc5 Arpin Arpp19 Arrb1 Arrdc3 Arrdc4 Art3 Arvcf As3mt Asah1 Asah2 Asap1
Asb1 Asb10 Asb2 Asb3 Asb4 Asb7 Asb8 Ascc3 Asf1a Ash1l Asns Asph Aspm Aste1 Asxl1 Atad1 Atad2 Atad2b Atad5 Atf1 Atf2 Atf4 Atf6 Atf7 Atf7ip
Atg12 Atg13 Atg14 Atg16l1 Atg16l2 Atg2b Atg3 Atg4c Atg4d Atg5 Atl2 Atl3 Atm Atosa Atp10a Atp10d Atp11a Atp11b Atp11c Atp13a3 Atp1a1 Atp1b1 Atp1b3 Atp2a2 Atp2a3
Atp2b1 Atp5f1a Atp5f1b Atp5mc1 Atp5mc3 Atp5pb Atp6ap1 Atp6v0a1 Atp6v0b Atp6v0c Atp6v0d1 Atp6v0e Atp6v1b2 Atp6v1c1 Atp6v1e1 Atp6v1h Atp7a Atp8a1 Atp8b1 Atp8b2 Atp8b4 Atp9b Atpaf2 Atr Atrn
Atrnl1 Atrx Atxn1 Atxn10 Atxn1l Atxn2 Atxn2l Atxn3 Atxn7 Atxn7l1 Atxn7l3b Aup1 Aurka Aurkb Avl9 Axl Azin1 B230219D22Rik B2m B3galnt2 B3galt1 B3galt2 B3gat1 B3glct B3gnt2
B4galnt4 B4galt1 B4galt5 B4galt6 Bach1 Bach2 Bag4 Bag6 Banp Basp1 Bax Baz1a Baz1b Baz2a Baz2b Bbs5 Bbx BC005537 BC005561 BC031181 Bcap29 Bcap31 Bcat1 Bcat2 Bccip
Bckdha Bckdk Bcl10 Bcl11a Bcl11b Bcl2 Bcl2l11 Bcl2l13 Bcl6 Bcl9 Bcl9l Bclaf1 Bcor Bcorl1 Bcr Bdnf Bdp1 Becn1 Bend3 Bend4 Bend5 Bet1 Bhlhe40 Bhlhe41 Bicd2
Bicral Birc2 Birc3 Birc6 Blcap Blm Blmh Bloc1s1 Bltp1 Bltp3b Bmal1 Bmi1 Bmp2k Bmpr2 Bms1 Bmyc Bnip2 Bnip3 Bnip3l Bod1l Bola3 Bora Bpnt1 Bpnt2 Bptf
Braf Brap Brd1 Brd10 Brd2 Brd3 Brd4 Brd7 Brd8 Brdt Bri3bp Brinp2 Brix1 Brk1 Brms1 Brms1l Brpf3 Brwd1 Brwd3 Bsn Btaf1 Btbd10 Btbd7 Btbd8 Btbd9
Btg1 Btg2 Btla Btnl9 Bub1 Bub3 Bud23 Bysl Bzw2 C1d C1galt1 C1qa C1ql3 C1qtnf12 C1ra C1s1 C2cd3 C2cd5 C3ar1 C4bp C5ar1 C6 C8a C9 C9orf72
Ca10 Cab39 Cabin1 Cacfd1 Cacna1c Cacna2d1 Cacul1 Cad Cadm1 Calcoco1 Calcrl Calhm6 Calm1 Caln1 Calr Calr3 Calu Camk1d Camk2d Camk2n1 Camk4 Camkk2 Caml Camsap1 Camsap2
Camta1 Camta2 Cand1 Cand2 Cant1 Canx Cap1 Cap2 Capn7 Caprin1 Caprin2 Capsl Capza2 Capzb Card10 Carf Carm1 Cars1 Casd1 Cask Casp3 Casp6 Casp8 Casp8ap2 Casq2
Cast Castor1 Cat Cav1 Cav2 Cbfa2t3 Cbfb Cbl Cblb Cbll1 Cbln4 Cbr4 Cbx2 Cbx5 Cbx6 Cbx8 Cc2d1a Ccar1 Ccdc117 Ccdc14 Ccdc141 Ccdc18 Ccdc186 Ccdc25 Ccdc34
Ccdc47 Ccdc50 Ccdc59 Ccdc6 Ccdc66 Ccdc71l Ccdc82 Ccdc88a Ccdc88c Ccdc97 Ccl2 Ccl3 Ccm2 Ccn2 Ccna2 Ccnb2 Ccnc Ccnd1 Ccnd2 Ccnd3 Ccndbp1 Ccne1 Ccne2 Ccnf Ccng1
Ccng2 Ccnh Ccni Ccnjl Ccnk Ccnl1 Ccnl2 Ccnt1 Ccnt2 Ccny Ccp110 Ccr4 Ccr5 Ccser2 Cct3 Cct4 Cct5 Cct7 Cct8 Ccz1 Cd164 Cd180 Cd200 Cd226 Cd274
Cd28 Cd320 Cd34 Cd36 Cd38 Cd3d Cd3e Cd3g Cd4 Cd47 Cd53 Cd69 Cd81 Cd83 Cd84 Cd93 Cd99l2 Cdadc1 Cdan1 Cdc123 Cdc14a Cdc16 Cdc25c Cdc27 Cdc37
Cdc37l1 Cdc40 Cdc42 Cdc42bpb Cdc42se1 Cdc42se2 Cdc45 Cdc50a Cdc73 Cdca2 Cdca3 Cdca4 Cdca7 Cdca7l Cdca8 Cdh13 Cdh2 Cdh6 Cdk1 Cdk12 Cdk13 Cdk14 Cdk17 Cdk19 Cdk5rap3
Cdk6 Cdkn1a Cdkn1b Cdkn2c Cdkn2d Cds2 Cdt1 Cdyl Cebpa Cebpg Cebpzos Celf1 Celf2 Celf3 Celf4 Cemip2 Cenpa Cenpb Cenpe Cenpf Cenpi Cenpp Cenpw Cep135 Cep15
Cep170 Cep170b Cep192 Cep20 Cep250 Cep350 Cep41 Cep55 Cep68 Cep83 Cep85 Cep85l Cep97 Cept1 Cerk Cers5 Cers6 Cert1 Ces1f Ces2g Ces3b Cfap20 Cfap97 Cfdp1 Cfh
Cfhr2 Cfhr4 Cfi Cfl1 Cfl2 Cflar Cggbp1 Chchd10 Chd1 Chd2 Chd4 Chd6 Chd7 Chd8 Chd9 Chdh Chek2 Cherp Chfr Chic1 Chic2 Chid1 Chl1 Chm Chmp1a
Chmp4b Chn1 Chst12 Chst14 Chst2 Chsy1 Chtf18 Chuk Ciao2a Ciao2b Cib1 Cic Cip2a Cipc Cirbp Cisd2 Cit Cited2 Cited4 Ckap2l Ckap5 Clasp1 Clasp2 Clcc1 Clcf1
Clcn3 Clcn5 Clcn6 Cldnd1 Clec12a Clic4 Clic5 Clint1 Clip1 Clip3 Clmn Cln5 Clns1a Clock Clp1 Clpp Clptm1 Clptm1l Clpx Clspn Clta Cltb Cltc Cluh Clybl
Cmah Cmas Cmip Cmtm3 Cmtm4 Cmtm6 Cmtr1 Cnbp Cnep1r1 Cnih4 Cnn3 Cnnm4 Cnot1 Cnot10 Cnot11 Cnot2 Cnot4 Cnot6 Cnot6l Cnot7 Cnot8 Cnot9 Cnst Cntn1 Coa4
Coa7 Cobll1 Cog2 Cog3 Cog4 Cog5 Cog7 Cog8 Col12a1 Col14a1 Col15a1 Col17a1 Col4a1 Col9a3 Colec10 Colec12 Colgalt1 Commd1 Commd10 Commd4 Copa Copb2 Cope Copg2 Coprs
Cops2 Cops3 Cops4 Coq10b Coq3 Coq5 Coq6 Corin Coro1a Coro2a Coro7 Cotl1 Cox10 Cox11 Cox15 Cox16 Cox6b1 Coxfa4l3 Cp Cpd Cpeb2 Cpeb4 Cplane1 Cplx1 Cpne1
Cpne3 Cpox Cpq Cps1 Cpsf1 Cpsf3 Cpsf6 Cpsf7 Cpt1a Crat Creb1 Creb5 Crebbp Crebl2 Crebrf Crem Crim1 Crip2 Crk Crkl Crot Crtam Crybg1 Csad Csde1
Cse1l Csf1r Csf2rb Csk Csmd1 Csnk1a1 Csnk1e Csnk1g1 Csnk1g2 Csnk1g3 Csnk2a1 Csnk2a2 Csrnp1 Cst3 Cstf2 Ctbp1 Ctcf Ctdsp2 Ctdspl Ctdspl2 Cth Cthrc1 Ctla4 Ctnna1 Ctnnal1
Ctnnb1 Ctnnd1 Ctps1 Ctr9 Ctsa Ctsb Ctsc Ctsd Cul1 Cul2 Cul3 Cul4a Cul5 Cul7 Cux1 Cwc22 Cwf19l2 Cxadr Cxcl12 Cxcl2 Cxcr4 Cyb5b Cyb5r3 Cyb5r4 Cybb
Cybc1 Cyfip1 Cyfip2 Cyld Cyp26a1 Cyp2c23 Cyp2c29 Cyp2c70 Cyp2f2 Cyp2j5 Cyp3a13 Cyp4a31 Cyp51 Cyp7b1 Cyria Cyrib Cystm1 Cyth2 D030056L22Rik D16Ertd472e D2hgdh D5Ertd579e Daam1 Dab1 Dab2
Dact1 Dag1 Dap Dapk1 Dbf4 Dbt Dcaf10 Dcaf12 Dcaf12l1 Dcaf15 Dcaf17 Dcaf7 Dcaf8 Dcbld1 Dcbld2 Dchs1 Dck Dclre1a Dclre1c Dcp1a Dcp1b Dcp2 Dcph1 Dctn4 Dctn6
Dcun1d1 Dcun1d3 Dcun1d4 Dcun1d5 Dcxr Dda1 Ddah1 Ddb1 Ddhd1 Ddhd2 Ddi2 Ddit3 Ddit4 Ddost Ddr1 Ddx17 Ddx19b Ddx21 Ddx24 Ddx27 Ddx3x Ddx3y Ddx42 Ddx46 Ddx5
Ddx51 Ddx6 Decr1 Decr2 Def6 Degs1 Dek Dennd11 Dennd1b Dennd2c Dennd2d Dennd4a Dennd4c Dennd5a Dennd5b Dennd6a Depdc5 Derl1 Desi1 Desi2 Det1 Dexi Dgcr2 Dgkh Dgkq
Dgkz Dhcr24 Dhcr7 Dhrs1 Dhx15 Dhx30 Dhx32 Dhx33 Dhx35 Dhx36 Dhx40 Dhx57 Dhx8 Dhx9 Diablo Diaph1 Diaph3 Dicer1 Dido1 Dimt1 Dio2 Dip2b Dip2c Dipk1a Dipk2a
Dixdc1 Dkc1 Dlc1 Dlg2 Dlg4 Dlg5 Dlst Dmgdh Dmpk Dmtf1 Dmwd Dmxl1 Dmxl2 Dnaaf9 Dnaja1 Dnaja2 Dnajb12 Dnajb14 Dnajb4 Dnajc11 Dnajc13 Dnajc14 Dnajc18 Dnajc21 Dnajc25
Dnajc27 Dnajc3 Dnajc5 Dnajc6 Dnajc7 Dnajc8 Dnajc9 Dnm1l Dnm2 Dnmbp Dnmt1 Dnmt3a Doc2b Dock1 Dock10 Dock11 Dock2 Dock3 Dock4 Dock5 Dock8 Dock9 Dolk Dolpp1 Dop1a
Dop1b Dot1l Dpagt1 Dpf2 Dph5 Dph6 Dpm1 Dpp9 Dpy19l1 Dpy19l3 Dpy19l4 Dpyd Dpys Dpysl2 Dr1 Dram1 Dram2 Drc8 Drd1 Drg2 Drosha Dsc2 Dse Dsel Dsg2
Dsp Dst Dstn Dstyk Dtwd2 Dtx2 Dtx3l Dus1l Dus3l Dus4l Dusp1 Dusp11 Dusp19 Dusp3 Dusp4 Dusp6 Dusp7 Dusp8 Dut Dym Dync1h1 Dync1i2 Dync1li1 Dync1li2 Dynll1
Dyrk1a Dyrk2 Dzank1 Dzip3 E2f2 E2f3 E2f4 E2f5 E2f7 E2f8 Eapp Ebag9 Ecd Ece1 Ech1 Echdc1 Echdc3 Ecm2 Ecpas Ect2 Edc3 Edem1 Edem2 Edem3 Ednra
Ednrb Eea1 Eed Eef1a1 Eef1a2 Eef1akmt1 Eef1e1 Eefsec Eeig1 Eeig2 Efhd2 Efl1 Efna5 Efr3a Eftud2 Egfl7 Egfr Egln1 Egln2 Egln3 Egr1 Egr2 Ehbp1 Ehbp1l1 Ehd3
Ehd4 Ehhadh Ehmt2 Ei24 Eid1 Eif1a Eif1b Eif2ak3 Eif2b1 Eif2b5 Eif2s1 Eif2s3y Eif3a Eif3c Eif3d Eif3e Eif3f Eif3l Eif4a1 Eif4a2 Eif4e Eif4e2 Eif4e3 Eif4ebp1 Eif4ebp2
Eif4enif1 Eif4g1 Eif4g2 Eif4g3 Eif4h Eif5 Eif5a2 Eif5b Elavl1 Elavl3 Elf1 Elf4 Elfn2 Elk1 Elk3 Elk4 Ell Ell2 Elmo1 Elmod2 Eloa Eloc Elof1 Elovl1 Elovl3
Elovl5 Elovl6 Elovl7 Elp1 Elp3 Emb Emc4 Emd Emg1 Eml4 Eml5 Emp1 Emp3 Emsy Enah Enc1 Eno2 Eno3 Enoph1 Enox2 Enpp2 Enpp4 Enpp5 Enpp7 Ensa
Entpd5 Entpd6 Entpd8 Entr1 Entrep1 Eny2 Ep300 Ep400 Epas1 Epb41 Epb41l1 Epb41l4b Epc1 Epc2 Epha2 Epha4 Ephx1 Epm2aip1 Epn1 Epn2 Eppin Eprs1 Eps15 Erap1 Erbb3
Erbin Erc1 Erc2 Ercc6l Ercc6l2 Ergic1 Ergic3 Eri1 Eri2 Erlin1 Erlin2 Ern1 Ero1a Errfi1 Esf1 Espn Esyt1 Esyt2 Etaa1 Etf1 Etfdh Ethe1 Etnk1 Ets1 Ets2
Etv1 Etv6 Evi2a Evl Ewsr1 Exo1 Exo5 Exoc2 Exoc3 Exoc4 Exoc6 Exoc6b Exosc10 Exosc3 Extl2 Extl3 Eya1 Ezh1 Ezh2 F12 F13b F2 F2rl1 F5 Faah
Fabp1 Fadd Fads6 Faf1 Faf2 Fahd1 Faim Fam107b Fam110b Fam114a2 Fam117a Fam117b Fam120a Fam124a Fam133b Fam135a Fam135b Fam162a Fam168a Fam168b Fam171a1 Fam199x Fam20b Fam20c Fam221a
Fam234a Fam234b Fam3c Fam43a Fam53b Fam53c Fam76b Fam91a1 Fancf Fancm Far1 Farsb Fas Fastkd1 Fastkd3 Fat1 Fat2 Fat3 Fblim1 Fbln2 Fbp1 Fbxl14 Fbxl20 Fbxl3 Fbxl4
Fbxl5 Fbxl6 Fbxo11 Fbxo21 Fbxo22 Fbxo28 Fbxo3 Fbxo30 Fbxo32 Fbxo33 Fbxo38 Fbxo40 Fbxo42 Fbxo45 Fbxo5 Fbxo7 Fbxo8 Fbxw10 Fbxw11 Fbxw7 Fcgr4 Fcho2 Fchsd2 Fem1a Fem1b
Fem1c Fermt2 Fgd4 Fgd6 Fgf1 Fgf2 Fgfr3 Fgl1 Fgl2 Fhip2a Fhl1 Fhod3 Fignl1 Fignl2 Filip1l Fip1l1 Firrm Fitm2 Fkbp15 Fkbp1a Fkbp2 Fkbp3 Fkbp5 Fkbp9 Flcn
Fli1 Flii Flnb Flnc Flot2 Flrt2 Flt1 Flvcr1 Fmnl1 Fmnl2 Fmnl3 Fmo2 Fmr1 Fn1 Fndc3a Fndc3b Fndc7 Fnip1 Fnip2 Fnta Focad Fos Fosl2 Foxa1 Foxj3
Foxk1 Foxk2 Foxn2 Foxn3 Foxo1 Foxo3 Foxp1 Foxp4 Fpgt Frat2 Frg1 Frmd4a Frmd6 Frs2 Fry Fryl Ftsj3 Fubp1 Fubp3 Fuca2 Fundc1 Furin Fus Fxr1 Fyb1
Fyco1 Fyn Fyttd1 Fzd3 Fzd4 Fzd7 G2e3 G3bp1 G3bp2 Gaa Gab2 Gabarap Gabbr1 Gabpa Gabpb1 Gabra2 Gabra6 Gabrb3 Gak Galnt1 Galnt17 Galnt2 Galnt6 Galnt7 Gan
Gapvd1 Garre1 Gars1 Gas2l3 Gas7 Gask1a Gata3 Gatad2b Gatd1 Gbe1 Gbf1 Gbp5 Gbp7 Gcc2 Gcdh Gcfc2 Gcgr Gchfr Gclc Gclm Gcn1 Gcnt1 Gdap2 Gde1 Gdi2
Gem Gemin5 Get4 Gfod1 Gfpt1 Gga2 Gga3 Ggact Ggnbp2 Ggta1 Ghitm Ghr Gigyf1 Gigyf2 Gimap3 Gimap4 Gimap5 Gimap6 Gimap8 Gimap9 Gin1 Gja1 Gjb2 Gk Glb1
Glcci1 Glce Gldc Glg1 Glipr2 Glrx Glrx3 Glrx5 Gls Glt1d1 Glt8d1 Gltp Glud1 Glyr1 Gm20547 Gm20604 Gm28635 Gm37240 Gm45062 Gm45234 Gm45717 Gm49356 Gm49361 Gm49368 Gm49510
Gm57857 Gm7072 Gmeb2 Gmfb Gmppa Gna12 Gna13 Gnai2 Gnai3 Gnao1 Gnaq Gnb1 Gnb4 Gng12 Gng2 Gnl3l Gnpat Gnpda1 Gnpda2 Gnpnat1 Golga1 Golga2 Golga3 Golga4 Golph3
Golt1b Gopc Gorasp1 Gorasp2 Gosr1 Gpalpp1 Gpam Gpat4 Gpatch1 Gpatch2 Gpatch2l Gpatch8 Gpbp1 Gpcpd1 Gpd1 Gpd1l Gphn Gpi1 Gpkow Gpld1 Gpm6a Gpm6b Gpnmb Gpr107 Gpr132
Gpr157 Gpr158 Gpr171 Gpr183 Gpr27 Gpr34 Gpr68 Gprc5c Gprin3 Gpt2 Gpx1 Gramd1b Gramd2b Gramd4 Grb10 Grb14 Grcc10 Greb1l Gria2 Gria4 Grina Grk5 Grk6 Grm1 Grm5
Grn Grpel2 Grsf1 Gse1 Gsk3b Gskip Gsn Gstk1 Gstm3 Gtf2a1 Gtf2a2 Gtf2e2 Gtf2f2 Gtf2h1 Gtf2h2 Gtf2h4 Gtf2i Gtf3c1 Gtf3c4 Gtse1 Gucd1 Gucy1a1 Gulo Gvin1 Gxylt1
Gyg1 Gys1 Gys2 Gzf1 Gzmb H13 H1f0 H1f2 H2-Aa H2-Q10 H2-T23 H2bc18 H2bc4 H3c1 H3c14 H3c15 H3f3b H4c6 H4c9 H6pd Habp4 Hacd3 Hace1 Hadh Hadha
Hagh Hao1 Hapstr1 Hat1 Haus3 Haus4 Haus6 Havcr2 Hbegf Hbp1 Hc Hcfc1 Hcfc2 Hdac2 Hdac9 Hddc2 Hdgf Hdgfl3 Hdlbp Heatr1 Heatr5a Heatr5b Heatr6 Heca Hectd1
Hectd2 Hectd4 Hecw1 Hecw2 Helb Hells Helz Helz2 Herc1 Herc2 Herc3 Herc4 Herc6 Herpud1 Hgd Hhex Hic2 Hif1a Hif1an Hilpda Hint1 Hint3 Hip1 Hipk1 Hipk2
Hipk3 Hivep1 Hivep2 Hivep3 Hjv Hk2 Hltf Hmbox1 Hmbs Hmg20a Hmga2 Hmgcr Hmgcs1 Hmgxb3 Hmox2 Hnrnpa0 Hnrnpa2b1 Hnrnpab Hnrnpdl Hnrnph1 Hnrnph2 Hnrnpl Hnrnpll Hnrnpm Hnrnpu
Hnrnpul1 Hnrnpul2 Homer1 Hook1 Hopx Hp1bp3 Hpgd Hpgds Hprt1 Hps3 Hps5 Hrg Hrh2 Hs6st1 Hsbp1 Hsd17b10 Hsd17b4 Hsd3b5 Hsdl2 Hsf1 Hsf2 Hspa12b Hspa13 Hspa14 Hspa1b
Hspa4 Hspa4l Hspa5 Hspa9 Hspb2 Hspb7 Hspg2 Hsph1 Htr2c Htra2 Htt Hus1b Huwe1 Hyal1 Hyal2 Hycc1 Hycc2 Hypk Iah1 Iars1 Ibtk Icos Id2 Ide Idh1
Idh3a Idh3b Idh3g Ids Ier2 Ier3 Ier5 Iffo2 Ifi27 Ifit1 Ifit2 Ifitm2 Ifnar1 Ifnar2 Ifngr1 Ifngr2 Ifrd1 Ifrd2 Ift140 Ift172 Ift25 Ift52 Ift57 Ift70a1 Iftap
Igdcc4 Igf1 Igf1r Igf2r Igfbp4 Igsf9b Iigp1 Ik Ikbke Ikzf1 Ikzf2 Ikzf3 Ikzf4 Ikzf5 Il10ra Il12rb2 Il18r1 Il1a Il1rap Il2 Il21r Il24 Il2ra Il2rb Il2rg
Il4ra Il6ra Il6st Il7r Ildr2 Ilf3 Immt Impa1 Impact Inafm2 Inf2 Ing3 Ing4 Inhba Inhbb Inhca Ino80 Ino80d Inpp4a Inpp4b Inpp5a Inpp5d Inpp5f Insig2 Insr
Ints11 Ints14 Ints2 Ints3 Ints6 Ints6l Ints8 Invs Ipcef1 Ipmk Ipo11 Ipo13 Ipo5 Ipo7 Ipo9 Iqcb1 Iqgap2 Iqgap3 Iqschfp Iqsec2 Irag2 Irak4 Ireb2 Irf1 Irf2bp2
Irf4 Irf7 Irs1 Irs2 Isca2 Isg20l2 Isoc1 Ist1 Itch Itfg1 Itga4 Itga5 Itga7 Itga8 Itgal Itgam Itgav Itgb1 Itgb2 Itgb3 Itgb8 Itih1 Itih2 Itih3 Itih5
Itk Itm2a Itm2b Itpk1 Itpkb Itpr1 Itpr2 Itpr3 Itprid2 Itsn1 Itsn2 Ivns1abp Iws1 Jade1 Jade2 Jade3 Jag1 Jagn1 Jak1 Jak2 Jak3 Jakmip2 Jam2 Jarid2 Jazf1
Jdp2 Jmjd1c Jmy Josd1 Jph4 Jun Jund Jup Kalrn Kank3 Kansl1 Kansl1l Kansl3 Kantr Kars1 Kat14 Kat6a Kat6b Kat7 Kat8 Katnbl1 Kbtbd2 Kbtbd7 Kbtbd8 Kcmf1
Kcnb1 Kcnc2 Kcnh5 Kcnip4 Kcnj2 Kctd1 Kctd20 Kctd5 Kctd7 Kctd9 Kdelr1 Kdelr2 Kdm1a Kdm2a Kdm3a Kdm3b Kdm4a Kdm4c Kdm5a Kdm5b Kdm5c Kdm5d Kdm6a Kdm6b Kdm7a
Kdsr Khdc4 Khdrbs1 Khk Khnyn Kidins220 Kif11 Kif15 Kif16b Kif1a Kif1b Kif20a Kif20b Kif21a Kif21b Kif23 Kif2a Kif3a Kif3b Kif5b Kif5c Kifbp Klc1 Klc2 Klf10
Klf12 Klf13 Klf3 Klf6 Klf9 Klhdc1 Klhdc2 Klhdc3 Klhl12 Klhl15 Klhl2 Klhl20 Klhl23 Klhl24 Klhl25 Klhl28 Klhl3 Klhl30 Klhl42 Klhl5 Klhl6 Klhl7 Klhl9 Klrc1 Klrd1
Kmo Kmt2a Kmt2c Kmt2d Kmt2e Kmt5b Knl1 Knop1 Knstrn Kntc1 Kpna1 Kpna3 Kpna4 Kpna6 Kpnb1 Kras Kremen1 Krit1 Krt1 Ksr1 Kti12 Ktn1 Kxd1 Kyat3 L3mbtl3
Lacc1 Lactb2 Lair1 Lamc1 Lamp1 Lamp2 Lancl3 Laptm4a Laptm5 Large1 Larp1 Larp1b Larp4 Larp4b Larp7 Lars2 Lats1 Lats2 Lbh Lbr Lck Lclat1 Lcor Lcorl Lcp1
Lcp2 Ldb3 Ldha Ldhb Ldlrap1 Lef1 Lemd3 Lepr Leprotl1 Lgals8 Lgi1 Lgmn Lhx1 Lif Lifr Lig3 Limch1 Limd1 Limd2 Lime1 Lims1 Lin37 Lin54 Lin7c Lin9
Lipa Lipg Llph Lman1 Lmbr1l Lmbrd1 Lmbrd2 Lmf2 Lmln Lmnb1 Lmo7 Lmod2 Lmtk2 Lnpep Lnpk Lnx2 Lonp2 Lonrf1 Lpar6 Lpcat3 Lpgat1 Lpin1 Lpin2 Lpl Lpp
Lrba Lrch1 Lrch3 Lrg1 Lrig1 Lrig2 Lrp1 Lrp12 Lrp6 Lrp8 Lrpap1 Lrrc40 Lrrc4c Lrrc57 Lrrc58 Lrrc8b Lrrc8d Lrrcc1 Lrrk2 Lrrn3 Lrtm1 Lsm14a Lsm14b Lsp1 Lsr
Lss Ltap1 Ltn1 Luc7l Luc7l2 Luc7l3 Luzp1 Ly6a Ly75 Ly9 Lyn Lypla1 Lysmd3 Lyst Lztr1 M6pr Macf1 Macir Maco1 Macroh2a1 Mad2l1 Madd Maf Maff Mafg
Magee1 Magi3 Magt1 Mal2 Malt1 Maml1 Maml2 Man1a Man1a2 Man2a1 Man2b1 Man2b2 Manea Manf Maoa Maob Map1a Map2k1 Map2k3 Map2k4 Map2k6 Map3k1 Map3k12 Map3k2 Map3k3
Map3k5 Map3k7 Map3k8 Map4 Mapda Mapk1 Mapk14 Mapk1ip1l Mapk6 Mapk8 Mapkapk2 Mapkbp1 Mapre1 Mapre2 Marchf2 Marchf5 Marchf6 Marchf7 Marcks Marf1 Mark2 Mark3 Mark4 Mars1 Mars2
Mast2 Mast4 Mat1a Mat2a Mat2b Matk Matr3 Mavs Mbd2 Mbd3 Mbd5 Mbd6 Mbip Mblac2 Mbnl1 Mboat1 Mbp Mbtd1 Mbtps2 Mccc2 Mcf2l Mcl1 Mcm10 Mcm2 Mcm3
Mcm3ap Mcm4 Mcm6 Mcm7 Mcmbp Mcrip1 Mctp1 Mctp2 Mcts1 Mcur1 Mdfic Mdh1 Mdh2 Mdm2 Mdm4 Mdn1 Me2 Me3 Mecp2 Mecr Med1 Med12 Med12l Med13 Med13l
Med14 Med15 Med17 Med18 Med19 Med20 Med21 Med23 Med28 Med31 Med6 Med7 Med8 Mef2a Mef2c Mef2d Megf9 Meis1 Melk Memo1 Mepce Met Metap1 Metap2 Mettl3
Mettl4 Mettl5 Mettl6 Mex3c Mfap3 Mfap3l Mfhas1 Mfn1 Mfsd11 Mfsd2a Mfsd6 Mfsd8 Mga Mgat2 Mgat4a Mgat5 Mia2 Mia3 Mib1 Mical1 Mical3 Micos10 Micos13 Micu3 Mid1ip1
Midn Mier1 Mier2 Mier3 Mif Miga1 Miga2 Mims1 Mims2 Mindy2 Mindy3 Mink1 Minpp1 Mios Mipep Mis18bp1 Mitd1 Mki67 Mkln1 Mknk2 Mkrn3 Mlec Mlf1 Mlf2 Mlh3
Mlip Mllt10 Mllt3 Mllt6 Mlxip Mmachc Mmadhc Mmd Mmgt2 Mmp11 Mmp14 Mmp15 Mmp19 Mmut Mnt Mob1a Mob1b Mob3a Mob3b Mob3c Mob4 Mocos Mocs1 Mon2 Morc3
Morf4l2 Mosmo Mospd2 Mov10 Mov10l1 Mpdu1 Mpdz Mpeg1 Mphosph10 Mphosph8 Mphosph9 Mpi Mpzl2 Mpzl3 Mrc1 Mrc2 Mre11a Mrpl1 Mrpl18 Mrpl20 Mrpl22 Mrpl27 Mrpl3 Mrpl37 Mrpl38
Mrpl39 Mrpl4 Mrpl43 Mrpl44 Mrpl45 Mrps12 Mrps2 Mrps23 Mrps25 Mrps30 Mrps31 Mrps9 Mrtfb Ms4a14 Ms4a4b Msantd2 Msantd4 Msantd7 Msh2 Msh3 Msh6 Msi2 Msl1 Msl2 Msl3
Msmo1 Msn Msr1 Msrb1 Msrb3 mt-Co1 mt-Nd1 mt-Nd5 Mt1 Mta1 Mta3 Mtap Mtarc1 Mtbp Mtch1 Mtch2 Mtdh Mtf1 Mtf2 Mtfr1 Mthfd1l Mtm1 Mtmr10 Mtmr12 Mtmr14
Mtmr3 Mtmr4 Mtmr6 Mtmr7 Mtmr9 Mtpn Mtr Mtrex Mtus1 Mtx1 Mtx2 Mug1 Mul1 Mxd1 Mxd4 Mxi1 Myb Mybl1 Mybpc3 Myc Mycbp2 Myd88 Myef2 Myh9 Myl12a
Myl7 Myl9 Mylip Mylk3 Mynn Myo10 Myo18b Myo1b Myo1c Myo1d Myo1g Myo5a Myo5b Myo6 Myo7a Myo9a Myom1 Myom2 Myoz2 Myrf Mysm1 N4bp1 N4bp2 N4bp2l2 Naa15
